# Vertical Talus

Organism: Homo sapiens
Source: DisGeNET, all sources
Class: Congenital Abnormality

Score 0.3 or more (1):
HOXD10

Score 0.1 to 0.3 (44):
TNNT3, TPM2, CHRNG, CRMP1, ERCC1, ERCC2, ERCC5, ERCC6, EVC, F2, F5, FBN2, FGFR2, FLNA, GLE1, LMNA, MUSK, MYBPC1, MYH3, NUP88, PEX1, POR, TNNI2, WRN, RBM10,
PLAA, CUL7, FIG4, KIF14, ZMPSTE24, EMG1, PUF60, BICD2, OBSL1, PHGDH, PSAT1, MAGEL2, SAMD9, VAC14, ARID1B, SLC2A10, CCDC8, LGI4, NALCN

Score below 0.1, mostly text-mined (24):
MTHFR, CPB2, JAK2, HOXC@, GDF5, ABO, CRP, CYP2C9, ENO2, GPX3, HOXC11, HOXC12, IL1B, MMP9, SERPINE1, PRH1, PRH2, HSD17B6, TBX4, ZNF516, TSHZ1, ZNF407, SMIM21, ASPG

UMLS: C0240912
